intellectual developmental disorder with dysmorphic facies and behavioral abnormalities
Rattus norvegicus, Rat Genome Database disease ontology annotations

An autosomal dominant intellectual developmental disorder that has material basis in heterozygous mutation in FBXO11 gene on chromosome 2p16.

Identifier: DOID:0061129
Synonyms: FBXO11-related NDD; FBXO11-related neurodevelopmental disorder; IDDFBA
Parent terms: is a autosomal dominant intellectual developmental disorder; is a syndrome; is a Facies
Evidence codes: ISO sequence orthology

Genes annotated directly (1):
- Fbxo11 (F-box protein 11): ISO from OMIM; ISO from ClinVar PMID:16199547
